glutathione dehydrogenase (ascorbate) activity (GO:0045174)
Mus musculus, miEAA, GO Annotations indirect mature

microRNAs (1):
- mmu-miR-34b-5p
